Organism: Homo sapiens
Source: GenCC gene-disease validity submissions

Genes (1):
- ACAD8 (acyl-CoA dehydrogenase family member 8): strong (autosomal recessive, Ambry Genetics); definitive (autosomal recessive, ClinGen) PMID:12359132 PMID:15505379; strong (autosomal recessive, Labcorp Genetics (formerly Invitae)) PMID:15505379 PMID:16857760; supportive (autosomal recessive, Orphanet) PMID:24635911; 1 more

Disease: isobutyryl-CoA dehydrogenase deficiency
Identifier: MONDO:0012648
